Organism: Schizosaccharomyces pombe
Source: PomBase single-locus phenotype annotations

Genes whose perturbation gives this phenotype (11):
- akr1 (palmitoyltransferase Akr1): akr1delta (deletion, microscopy) PMID:36650056
- dmc1 (RecA family recombinase DMC1): dmc1delta (deletion, microscopy) PMID:15210864
- mcp7 (protein Mcp7): mcp7delta (deletion, microscopy) PMID:15210864
- meu13 (TBPIP family protein): meu13delta (deletion, microscopy) PMID:15210864
- rad17 (RFC-like checkpoint protein Rad17): rad17delta (deletion, microscopy) PMID:15210864
- res2 (MBF transcription factor complex subunit Res2): res2delta (deletion, microscopy) PMID:7926774
- sey1 (GTP-binding protein Sey1): sey1delta (deletion, microscopy) PMID:36650056
- spo14 (GDP/GTP exchange factor Spo14): spo14- (unknown, Not assayed or wild type, microscopy) PMID:1417417
- spo15 (mitotic and meiotic spindle pole body protein, gamma tubulin complex linker-related Spo15): spo15- (unknown, Not assayed or wild type, microscopy) PMID:1417417
- spo5 (meiotic RNA-binding protein 1): spo5- (unknown, Not assayed or wild type, microscopy) PMID:1417417
- tht1 (nuclear membrane protein Tht1): tht1delta (deletion, microscopy) PMID:36650056

Phenotype: abnormal nuclear separation after meiosis
A cellular process phenotype in which the haploid nuclei formed by meiotic nuclear division do not separate normally. Nuclei may be closer together than normal, or remain attached by an incompletely separated outer nuclear membrane, or both.
Identifier: FYPO:0002711
Synonyms: abnormal nuclear distribution after meiosis; abnormal nuclear separation after meiotic nuclear division; abnormal nuclear separation in ascus; abnormal separation of nuclei in ascus
Parent terms: is a abnormal sporulation
